alpha-thalassemia myelodysplasia syndrome
Xenopus laevis, Alliance of Genome Resources disease annotations

A syndrome characterized by acquired alpha-thalassemia in association with a multilineage myelodysplasia that has material basis in somatic mutation in the ATRX gene on chromosome Xq21.1.

Identifier: DOID:0112125
Synonyms: acquired HbH disease; acquired hemoglobin H disease; alpha-thalassemia-myelodysplastic syndrome; ATMDS
Parent terms: is a X-linked monogenic disease; is a myelodysplastic syndrome; is a alpha thalassemia
Evidence codes: IEA electronic annotation

Associated genes (2):
- atrx.L (ATRX chromatin remodeler L homeolog): implicated via orthology, IEA based on ATRX (Hsa)
- atrx.S (ATRX chromatin remodeler S homeolog): implicated via orthology, IEA based on ATRX (Hsa)
